Organism: Homo sapiens
Source: Enrichr library GO Biological Process 2026
Set type: genes annotated to a Gene Ontology biological process
Resource: http://www.geneontology.org/

Genes (9):
IL6R, IL6, PER2, IL6ST, TREM2, PID1, E2F3, TFDP1, E2F1

Set: Regulation of Fat Cell Proliferation (GO:0070344)
